hsa-miR-519b-3p
Homo sapiens, Harmonizome dataset TargetScan Predicted Conserved microRNA Targets

Link: http://www.targetscan.org/cgi-bin/targetscan/vert_70/targetscan.cgi?mirg=hsa-miR-519b-3p
Set type: microRNA
Association: target gene-microRNA associations predicted using conserved miRNA seed sequences
Measurement: association by computational motif search

Genes (921):
TMEM170B LCLAT1 FOXF2 TOX3 RAB8A TSHZ2 FMR1 JAKMIP1 HAUS6 FSTL5 CXCL12 SLAIN1 SKIDA1 RTN1 TLX1 ATM ARID4B WDR20 RAD51B R3HDM1 CR2 FZD6 IRF2BP2 TOM1L2 ACTL6A
NELL2 PIGA HSPA13 ABHD3 CAPRIN2 RNF216 STXBP5L UBA6 PCYOX1 SYDE2 CCDC88A MBNL1 BMP6 SNX5 PIGS IKZF2 ASXL2 ADAMTS8 KIF13A PIK3AP1 RNLS SLC17A6 RPRD2 STK38L UVRAG
POLQ OTUD7B TANC2 GDA TRIM37 PRDM16 ITGB4 BTG3 HNRNPUL1 USP28 CDK2 FAM78A RORB TP63 ZBTB5 RBM25 UHRF2 COMMD6 BAHD1 SEMA4B PECAM1 ARID4A DAZAP2 RBM33 LMX1A
RNF128 KMT2A ATG16L1 CAMSAP2 PPP2R1B HS3ST5 BECN1 ARHGAP29 SEMA7A ATP2C1 NABP1 ZFYVE9 PTHLH ZFYVE16 USP31 UEVLD FILIP1L FJX1 RCHY1 SAMTOR FANCM USP3 RBBP6 BOC ZDHHC14
SOS1 SORL1 ST8SIA4 GLS ZBTB18 HSPA8 TGFBR2 ZNF652 MIGA2 ADARB2 SVIL EFNA5 BNC1 TOM1L1 SMAD7 STK17B BMPR2 ANKRD29 KBTBD2 GRB10 SATB2 CEP97 FBXO48 CENPQ ZNF280C
LSM14B DPYSL2 ITPRIPL2 SSH2 FGF9 ARHGAP24 CPEB3 ZNFX1 RAPGEF4 ACVR1 RFX3 ARHGAP12 CCL1 MASTL ZNF704 SMOC2 RPS6KA5 ELK3 CASD1 AFG1L LRRC55 TFCP2L1 PGM2L1 TESK2 ABRAXAS2
CRY2 KREMEN1 UBC DORIP1 HOXB3 JAK1 CSGALNACT1 DNAJC16 TSG101 ADGRD1 BLCAP TAOK3 NCKAP5 SLC25A12 SNRK HBP1 KMT2B IER3IP1 NKIRAS1 HIF1AN TMEM50A SASH1 PKD2 PURB NPAS2
SRGAP1 SUV39H1 GOLGA1 AGO1 GAB1 TBC1D15 EREG PPP1R3B HABP4 SMCR8 GOSR1 MARK2 FRMD6 KCNN2 DAB2 CRIPT CHST11 B3GALT2 TSC22D1 ZFAND4 BAG5 RASD1 EPHA4 ARX BTBD7
DYNC1LI2 MAB21L1 RSRP1 CHRM2 MEX3D STYX RRAGD HPS5 SGTB NHLH2 ZC3H7B APH1A KIF23 E2F7 CPEB1 CPEB2 MBD4 HIVEP2 HOXA3 ARHGAP1 ENPP5 ANKIB1 CUL3 CRISPLD1 SSH1
WDFY3 ASF1A FYCO1 PTPN4 ARAP2 DNAJB6 PHLPP2 CENPO MOSMO PDGFRA HAS2 ZNF236 NFIA SINHCAF RAB10 CRCT1 TBXAS1 CDADC1 RBAK NIPA1 MSMO1 CELF2 SMOC1 EEA1 SAR1B
PAK6 HEY2 IRAK2 CEMIP ARL1 HECA ENTPD4 PAPOLA FIBIN NRP2 KLHL20 KPNA3 NPLOC4 DMRT3 FBXL5 ZNF217 SOX4 APCDD1 DCBLD2 PSD PEX5L HIF1A NIN SOCS7 HOXD8
CD69 MIMS1 SLC40A1 KCND2 BHLHE41 PRKAA1 NRSN1 PIKFYVE QKI LDLR PKNOX1 ABCE1 ZPLD1 E2F2 ORAI1 PLEKHA8 SP4 FBXL17 TWF1 ACVR1C RAP2C SLC35D1 PRR15 EMSY ING1
MAP3K2 PGP NBEA GMNC TNFRSF21 PDCD1LG2 USP15 BRWD1 TAPT1 EPHA5 LPGAT1 EPC2 CHD5 ARHGAP42 SRSF7 RUFY2 CEP120 PER1 FAM13A EFCAB14 CMPK2 L3MBTL3 COX7A2L LRIG1 RASL11B
PPP1R21 PPP1R9A NAA50 CSDE1 RNF114 THRA DDX5 CAMTA1 PLEKHA3 PPP1R10 RBM20 MYRF DNM1L LIMA1 SOCS6 MAP3K9 LAPTM4A EGLN3 ABHD5 SCRN3 MFSD6 MAPRE1 CANT1 ATL3 ZNF367
MECP2 SALL1 ZFPM2 FBXW11 MAPK6 RACGAP1 MAP1B PPP1R15B CRIM1 DIP2A TMEM168 NEDD4L ERBIN SLAIN2 STK33 STC1 GATAD2B RPA2 PAG1 TAFA1 RYR3 MINDY2 SACS TACC1 KDM2A
YWHAG EIF4G2 DEDD KLF10 GPR137C LDAF1 FOXJ3 FAM199X AP2B1 NOL4 MAP3K5 ATP1B4 ARHGEF11 MMP2 ITPR1 CDC37L1 TMEM64 UBE3A OSBPL6 ZHX2 TES IGF1 CALD1 CMPK1 TCEAL1
MIDN GNS FASTK ST8SIA2 ARL4A CNOT7 KLHL28 TGFB1I1 UBE2W SMAD5 CAMSAP1 SYT6 CIT TPRG1L UXS1 PHTF2 PAN3 BIRC6 PPP6R2 MACROD2 HYCC2 NIBAN1 UBXN2A HEG1 NEURL1B
TIMP2 TRIP10 RFX5 CSNK1G1 BICD2 PRR14L GPT2 SGIP1 DCAF8 TMEM50B A1CF PIP4K2C MCC LATS2 VANGL1 PDE3B TRERF1 U2SURP FBXO31 ROCK2 STAT3 GDNF NPAT NDEL1 UBE2B
NEUROG1 MTURN TRIM3 MYNN HERC3 CLIP4 PTPRD ZFC3H1 SPOPL IQSEC2 SLC41A1 MYT1 RORC SHC3 WDR1 BTF3L4 CPEB4 ZNF148 FOXQ1 ERBB4 FBXO10 ZXDA BRMS1L ZNF512B RASGEF1A
RECK TRAPPC10 KDM1B KIAA1191 CNOT12 TESMIN ELAVL2 ESRP1 USP6 MED14 RUNDC1 SHOC2 ANKRD12 KIAA0513 TMEM167B MKRN3 CBLL1 PRDM8 SETBP1 N4BP1 ATG2B CCSER2 TSPAN9 FOXA1 PFN2
NF1 FRMPD4 PRDM4 ZFP91 CDKN1A PARP8 ENPP4 OGT VGLL3 CAPRIN1 BNC2 PKIA ERCC6 FOXP1 OSM ERC1 ARL13B LDLRAD3 SLC25A23 MAP7 ARK2N EDNRB LRP1B ZFHX4 DLG5
EGR2 GCC2 NEK9 MAPRE3 LASP1 ETV1 MAP4 DNAJB9 MARCHF5 MAP3K12 SUMF1 CACNB1 RNF2 LRCH1 LIMK1 CREB5 BBX TNFSF11 PITPNA ITK SNX16 SFMBT1 TMTC2 ZNRF3 RBMS2
DENND10 VPS13C VASH2 PTEN ZFPM1 ZNF2 LEFTY1 YTHDF2 CHD9 GPR158 CUX2 TBC1D9 GRAMD1A RAB5C MYLK SLC45A4 GLIS3 DPP8 ERBB3 ATP13A3 MAPK1 BTG1 PXYLP1 FHIP2B PIP4P1
ITGA11 SH3PXD2A TBL1X COL4A3 VCP CEP57 MAP3K8 DUSP8 MYBL1 MAML3 ATXN1L SOBP MTMR4 LAMP2 TMBIM6 E2F1 HIPK3 ACSL4 COBLL1 PLSCR4 SCAMP5 KIF5A DKK1 KMT5B SLC17A7
LCOR CCDC71L USP32 SLC24A2 ZBTB11 WARS2 ANKFY1 PLCL1 SP3 TBC1D12 LRP4 HAND2 CREB1 TOX ATF6B STK38 RAD18 MBD2 SCAI EPHB4 BCL6 PPP3CA LNPK RPS6KA3 PANK3
UBFD1 CSRNP3 MTUS1 ATXN7L1 GBF1 SEPTIN2 ZNF202 NALF1 SOX5 ZBTB41 PTGFRN NEUROG2 EIF5 CREBRF XRRA1 UNKL SRGAP3 ZDHHC9 ZBTB4 SNX13 AFF1 PFKFB3 NFIB ABI1 SCN2B
NCOA7 RNF180 NCOA3 KPNA1 SULF1 CDKN2B FNBP1L RUBCN HMGB3 SCN1A CX3CL1 MIB1 RAB11FIP4 TBCEL FGF4 SYNPO2 TEAD1 PPP6R3 STX6 LEFTY2 HAND1 CNOT6L ARHGEF17 CAMK2N2 SLC6A8
ANKRD13B TENT2 NAA30 DMRTA2 UBN2 MYT1L TSPYL2 TGOLN2 RLIM BARX2 TOLLIP TFAP4 ANKRD50 GPR12 ITGA4 ZRANB1 SYDE1 POC1B-GALNT4 GALNT4 KLF11 RAB5B ANKRD13C TBX3 FBXO45 ADIPOR2
ITCH GABBR2 TSC1 NFYA ABCG4 FMNL3 RAPGEF2 TNRC18 TMEM217 PTPRT NFAT5 BCL7A NR2F2 SRSF2 OSBP2 TENM1 SCAMP2 FGD6 CHIC1 SLF2 YES1 STK11 NBL1 MXD1 RORA
SFXN5 MICOS10-NBL1 AKT3 NOL4L FOXK2 MAP3K3 FAM131B GGACT SOX21 DCAF7 HNRNPUL2 SPRED1 ICMT DNM2 SYNC GRK3 COL19A1 SYNM MYO5B SPTY2D1 SYT1 PLAG1 TENT5C ATG2A SMARCC2
PLEKHO2 SH3BP5 LARP4 CACNA1C ANKRD33B COL4A4 CACUL1 ANK2 RB1 RAB37 ANKH PANX2 ATG7 DNAL1 PTPRJ NHLH1 TCF4 FAF2 MOB3B MID1 SAMD8 CABLES1 LRCH2 MTMR3 DDX3Y
NUFIP2 SUSD6 GTPBP2 KIT CELSR2 ZDHHC1 SDC1 TMEM127 SMAD4 PARD6B PCDHAC1 PCDHA5 PCDHA10 SKI PCDHA2 PCDHA3 PCDHA9 PCDHA8 PCDHA1 PCDHA4 PCDHA7 PCDHA6 NACC2 SLC2A4RG DYNLT5
PCDHA13 PCDHAC2 PCDHA11 PCDHA12 KCNJ10 IKZF4 SLC24A4 STXBP5 RUNX3 EPHA2 MIER3 MAML1 ERO1B KCNJ12 SHANK2 DDX3X PREX1 FBXO28 SLC12A7 NAV2 MMP14 KCNK10 PIK3R1 PCMTD1 GRM5
APC PAFAH1B1 MAPK4 CDC42BPB ZBTB7A TNRC6B CUX1 PWWP2B PRRG4 RRP1B ARHGEF7 MAP4K4 UBTF MRTFB AP1G1 SLC5A3 AAK1 KHNYN GRIN2A FRS2 KLF12 DICER1 BRWD3 RAB11A ADAR
ELK4 KDM6B TAOK1 CIC WNK3 PHIP VAPA EFNB1 IGF2BP1 TFAP2B BCAT1 SNTB2 MBNL3 KIAA1549L PAK2 REPS2 KLF13 GFRA1 MYOCD TNRC6A MTF1 GOPC RTN2 MARCHF1 ATRN
DYRK1A ZNF618 AFG2A PHC3 C11orf87 GPR180 AGPS CDH6 CLUH ABHD2 ETNK1 DOK6 FAM168B RICTOR MGA USF3 EEIG1 PLCXD3 CREBZF ABL2 SLC1A2 RUNX2 WWC2 LARP4B AKAP13
BCL2L2 ARHGAP35 NSD2 SLC4A7 KCNA1 CNOT6 ZCCHC24 RAB8B RIMKLA CELF1 POU2F1 ZBTB46 SCUBE3 GDF11 CFAP44 SPRY4 NEUROD2 CCDC50 PAQR5 SELENOI HIC2
